CDY1 (Homo sapiens): relations recorded in curated interaction databases

CDY1 interacts with CDK7 (BioGRID) [PMID 36042349]; H2AC20 (HPRD) [PMID 12072557]; LIG1 (BioGRID) [PMID 33097091]; NR3C1 (BioGRID) [PMID 31182584]; TP53 (BioGRID) [PMID 32807901]; UBC (BioGRID) [PMID 23314748].